Organism: Gallus gallus
Source: Gene Ontology annotations
Aspect: biological process
Evidence codes: IBA biological aspect of ancestor

Genes annotated directly (1):
- PTPN13 (protein tyrosine phosphatase, non-receptor type 13): involved in, IBA

GO term: negative regulation of excitatory synapse assembly
Any process that stops, prevents or reduces the frequency, rate or extent of excitatory synapse assembly.
Identifier: GO:1904890
Synonyms: down regulation of excitatory synapse assembly; down regulation of excitatory synapse formation; down-regulation of excitatory synapse assembly; down-regulation of excitatory synapse formation; downregulation of excitatory synapse assembly; downregulation of excitatory synapse formation
Parent terms: is a negative regulation of synapse assembly; is a regulation of excitatory synapse assembly
Regulates: negatively regulates excitatory synapse assembly
